Therapeutic Target Database, discontinued target

Drugs by highest clinical status
Discontinued in Phase 3: PF-1913539 (antagonist)
Discontinued in Phase 2: AZD8529 (agonist)
Discontinued in Phase 1: AZD-9272 (modulator)
Preclinical: A-841720 (antagonist); NPS-2390 (inhibitor)
Terminated: LY-367385 (agonist)
Investigative: N-(2,3-dihydro-1H-inden-2-yl)quinazolin-4-amine (inhibitor); [11C]MMTP (modulator (allosteric modulator)); CFMMC (modulator (allosteric modulator)); [18F]FPIT (modulator (allosteric modulator)); CFMTI (modulator (allosteric modulator)); CPCCOEt (modulator (allosteric modulator)); DM-PPP (modulator (allosteric modulator)); PMID16099654C4b (modulator (allosteric modulator)); PMID19289283C32 (modulator (allosteric modulator)); 3,5-dimethyl PPP (modulator (allosteric modulator)); PMID19433355C11s (modulator (allosteric modulator)); PMID17929793C23h (modulator (allosteric modulator)); PMID12470711C3 (modulator (allosteric modulator)); VU0080241 (inhibitor); PMID19289283C22 (modulator (allosteric modulator)); VU-71 (modulator (allosteric modulator)); Ro67-7476 (modulator (allosteric modulator)); AIDA (antagonist); A-794282 (modulator (allosteric modulator)); PMID20346665C27 (modulator (allosteric modulator)); PMID17064898C29 (modulator (allosteric modulator)); PMID20346665C24 (modulator (allosteric modulator)); A-850002 (modulator (allosteric modulator)); N-phenethylquinoxaline-2-carboxamide (inhibitor); (S)-TBPG (antagonist); Quinoline-3-carboxylic acid adamantan-1-ylamide (inhibitor); [3H]EM-TBPC (modulator (allosteric modulator)); N-(2-methyl-2-phenylpropyl)pyrazine-2-carboxamide (inhibitor); (E)-4,4-Dimethyl-1-quinolin-3-yl-pent-1-en-3-one (inhibitor); 4-(cyclohexyloxy)quinazoline (inhibitor); PMID17929793C23c (modulator (allosteric modulator)); YM-202074 (modulator (allosteric modulator)); Ro01-6128 (modulator (allosteric modulator)); JNJ-16567083 (modulator (allosteric modulator)); LY456066 (modulator (allosteric modulator)); N-(2-phenylpropyl)quinoxaline-2-carboxamide (inhibitor); PMID16099654C3a (modulator (allosteric modulator)); Ro67-4853 (modulator (allosteric modulator)); BAY 367620 (modulator (allosteric modulator)); PMID17929793C23e (modulator (allosteric modulator)); PMID23084894C9n (modulator (allosteric modulator)); N-cyclohexylquinolin-4-amine (inhibitor); N-cyclohexylquinazolin-4-amine (inhibitor); [18F]FITM (modulator (allosteric modulator)); LY456236 (modulator (allosteric modulator)); R214127 (modulator (allosteric modulator)); Ro0711401 (modulator (allosteric modulator)); VU0469650 (modulator (allosteric modulator)); MK-5435 (modulator (allosteric modulator)); FPTQ (modulator (allosteric modulator)); PMID22266036C12e (modulator (allosteric modulator)); Quinoline-2-carboxylic acid adamantan-1-ylamide (inhibitor); [18F]MK-1312 (modulator (allosteric modulator)); FTIDC (modulator (allosteric modulator)); YM298198 (modulator (allosteric modulator)); Pyrazine-2-carboxylic acid adamantan-1-ylamide (inhibitor); PMID23084894C10i (modulator (allosteric modulator)); PMID22266036C9a (modulator (allosteric modulator)); PMID19433355C11q (modulator (allosteric modulator)); N-(2,3-dihydro-1H-inden-2-yl)isoquinolin-1-amine (inhibitor)
Investigative: PMID17276684C22 (modulator (allosteric modulator)); A-794278 (modulator (allosteric modulator)); PMID17929793C11c (modulator (allosteric modulator)); PMID17532216C2f (modulator (allosteric modulator)); PMID17929793C23i (modulator (allosteric modulator)); (3,4-dimethylphenyl)(4-phenoxyphenyl)methanone (inhibitor); 3-MATIDA (antagonist); ibotenate (agonist); 6-bromo-N-(3-chlorophenyl)quinazolin-4-amine (inhibitor); N-(3-bromophenyl)-6-fluoroquinazolin-4-amine (inhibitor); LY-3390334 (modulator); (E)-1-Adamantan-1-yl-3-quinolin-3-yl-propenone (inhibitor); 3,5-DHPG (agonist); (S)-(+)-CBPG (antagonist); (S)-4CPG (antagonist); N-(3-bromophenyl)-6-chloroquinazolin-4-amine (inhibitor); (S)-3HPG (agonist); PHCCC (modulator (allosteric modulator)); 2-methyl-6-(phenylethynyl)pyridine (inhibitor); (S)-4C3HPG (antagonist); (+)-MCPG (antagonist); (1S,3R)-ACPD (agonist); [3H]quisqualate (agonist); L-CCG-I (agonist)

Function: Ligand binding causes a conformation change that triggers signaling via guanine nucleotide-binding proteins (G proteins) and modulates the activity of down-stream effectors. Signaling activates a phosphatidylinositol-calcium second messenger system. May participate in the central action of glutamate in the CNS, such as long-term potentiation in the hippocampus and long-term depression in the cerebellum. G-protein coupled receptor for glutamate.
Class: GPCR glutamate
Synonyms: mGLUR1; Glutamate receptor mGLU1; GPRC1A
Gene: GRM1
Target: Metabotropic glutamate receptor 1 (mGluR1)
